Set: PMC10296830__F1
Species: Homo sapiens
Database: Harmonizome dataset PFOCR Pathway Figure Associations 2024
Description: The Hippo pathway and YAP/TAZ mechanosignaling (Pathway Figure Optical Character Recognition, )
Study: PMC10296830
Link: https://pfocr.wikipathways.org/figures/PMC10296830__F1.html
Set type: pathway
Association: protein-pathway associations extracted from figures in published literature
Measurement: association by literature curation

Genes (8):
ARHGAP29, LATS1, LATS2, MAPK6, MAPK7, MST1, RHOA, SAV1
